positive regulation of excitatory synapse assembly
Gallus gallus, Gene Ontology annotations

Any process that activates or increases the frequency, rate or extent of excitatory synapse assembly.

Identifier: GO:1904891
Synonyms: positive regulation of excitatory synapse formation; up regulation of excitatory synapse assembly; up regulation of excitatory synapse formation; up-regulation of excitatory synapse assembly; up-regulation of excitatory synapse formation; upregulation of excitatory synapse assembly
Parent terms: is a positive regulation of synapse assembly; is a regulation of excitatory synapse assembly
Regulates: positively regulates excitatory synapse assembly
Aspect: biological process
Evidence codes: IEA electronic annotation

Genes annotated directly (1):
- VSTM5 (V-set and transmembrane domain containing 5): involved in, IEA
